GO term: striatal medium spiny neuron differentiation
Species: Rattus norvegicus
Database: Gene Ontology annotations
Description: The process in which a relatively unspecialized cell acquires specialized features of a medium spiny neuron residing in the striatum.
Identifier: GO:0021773
Synonyms: medium-sized spiny neuron differentiation; striatal MSN differentiation
Parent terms: is a forebrain neuron differentiation; is a GABAergic neuron differentiation; part of striatum development
Aspect: biological process
Evidence codes: IEA electronic annotation; ISO sequence orthology; ISS sequence or structural similarity

Genes annotated directly (4):
- Bcl11b (BCL11 transcription factor B): acts upstream of or within, ISO
- Inhba (inhibin subunit beta A): involved in, IEA; ISO
- Shank3 (SH3 and multiple ankyrin repeat domains 3): involved in, ISS; ISO
- Zswim6 (zinc finger, SWIM-type containing 6): involved in, ISO
